Set: PMC7806951-mmc2.xlsx-T-HBE VS HBE Hyper up-geneId
Species: Homo sapiens
Database: Enrichr library Rummagene signatures
Study: PMC7806951
Set type: gene sets mined from supplementary tables of open-access papers
Resource: https://rummagene.com/

Labelled up (299):
LY6K, PAM, SGPP1, CD83, PARVB, SLFN5, STK26, RTL8C, ATP2B1, DISP1, STAM, DHRS4L2, DTX3, SH2D4A, MSH2, PXDN, NHERF2, PSCA, PRADC1, CUL4A, MOCOS, FERMT2, THEM4, WFDC1, ADCY9,
SMC3, PLAA, SAP130, CSNK2A3, DMD, PLPP2, FNTA, MYADM, ANTXR1, ASPH, ASNS, TP53BP2, KIF21A, ETFDH, CTNNAL1, DCLK2, NPNT, TBP, DENND4B, SLCO4A1, WARS1, PPP1R3C, MGA, HSDL2, RTL8B,
COL12A1, RIOK1, CLN3, MRTO4, VGLL3, PHACTR4, SLC39A8, NUCB2, SPIN1, OAS1, TRMT6, GPATCH3, RIMKLB, USP41P, JRK, INSIG1, MED8, USP48, IFI27, CLIC4, SMARCD1, DPYSL2, SORBS2, TENT5B, TSPYL2,
ACSL4, IFI27L2, ZC3HAV1, ITGA5, CHCHD7, TTC39C, TBX3, EEIG2, PITX2, CHMP2B, CXCR4, STAG2, MAP7, TCEA1, CD55, TEX2, ZSWIM8, RNF43, IREB2, PFDN5, LURAP1L, UGP2, IDH3B, CYBA, GDA,
DTL, KLF4, LPIN1, LMAN1, CDT1, MFAP5, SYDE1, SLC23A2, BACE2, SLC25A19, WNK1, ANKRD11, FMNL2, FBN1, BLMH, GPATCH4, MON1A, PRMT7, ST3GAL4, CDKN2A, RAPGEF2, APOOL, PDHA1, MOSPD1, XPOT,
MCM4, GAS1, ALAS1, VCL, NCOA7, LPIN2, SLF1, PYCR2, SEC14L1, AFAP1, ZXDA, PTP4A2, PRSS23, SLC1A4, PEG10, WDR44, RARRES2, STX2, ACBD5, ZXDB, MST1R, RPRD1A, ZRANB2, UTP18, SDCBP,
CDIP1, NFIL3, ZNF638, TBC1D30, CCPG1, MTOR, TFPI, KANK1, GLMP, FBXO2, KAZALD1, MICB, PPP2R2A, NUP98, ATRX, PAN2, YTHDF3, NFX1, NNMT, GAL, DDX1, MCTP2, PGK1, KMT5A, FBRSL1,
UBR4, CLMP, BRD4, TRMT2A, NOP56, NEDD4, ELP2, SERPINE2, IFIT2, SPSB1, ATP5IF1, SLC25A13, CRIP1, USE1, ABCC5, PAPSS2, EPB41, COL1A1, SEC11C, GRIPAP1, GOLGA3, POLR1E, DLX3, PPARG, DNAJC1,
KCTD15, RASA3, JADE1, RHOB, TINCR, TMEM106C, IFI27L1, IFRD1, CGGBP1, DECR2, CA5B, LDOC1, KLF13, CHSY1, RCAN1, BTBD3, NUDC, SUPV3L1, LACTB, DYNLT3, NSFL1C, ELP5, DUSP16, AMMECR1L, ARHGAP21,
TENT5A, PRR5L, ZMAT3, MYPN, VIM, ID2, ATF7, SLC66A1, RRBP1, PPP1R15B, WHRN, KRR1, MTHFD2, ROCK2, CD59, EPRS1, TMCO4, SLC38A1, RAB24, SENP1, UBAP2L, DHRS4L1, CCL5, MICA, FAM177A1,
OSBPL5, BPNT2, VPS33A, CSNK2A1, LBR, OGFRL1, TOR2A, KTN1, UBE4B, PRDM1, ANKRD40, PPM1H, BRPF1, CRTC3, MALT1, HERPUD1, PLCXD1, BAZ1A, FBN2, SFMBT1, MMP24, RTL8A, MSH6, APPL1, NVL,
MCOLN1, IGF2BP3, SOX12, RNF24, CTPS1, SGK1, PRXL2A, KIF5B, ADARB1, GINS1, PPHLN1, SEC23B, GLP2R, RABGGTA, CYB5D1, MPV17L2, PDZK1IP1, TTC13, NR2F1, USP18, ISG20, SCD, LRRC47, DHRS4
